Organism: Sus scrofa
Source: Gene Ontology annotations
Aspect: molecular function
Evidence codes: IEA electronic annotation; ISS sequence or structural similarity

Genes annotated directly (4):
- ANGEL1 (angel homolog 1): enables, ISS; IEA
- HMGB2 (high mobility group box 2): enables, ISS; IEA
- NR0B1 (nuclear receptor subfamily 0 group B member 1): enables, IEA; ISS
- RHOA (ras homolog family member A): enables, ISS

Genes annotated directly: enables, IEA (129):
IRF3, ENAH, AP2A2, LAMP1, SRSF9, RARA, WNT3A, RAP2B, STX18, ID3, DBNL, FOXA3, ARFIP1, HGS, KCNAB1, L1CAM, ETV6, TWIST1, LIN7C, XPA, YWHAH, M6PR, WNT3, CNOT9, MPP7,
NEDD4, TADA3, IQGAP1, PLAUR, FOXA1, ATN1, LAMP2, EZR, CNTROB, CRB3, PALS1, MAP3K5, WNT1, WARS1, PRKDC, STAMBP, STRN, GUSB, YWHAQ, CHMP2A, OSBP, AXIN1, CNTLN, HNRNPA1, AP4M1,
NUMA1, DICER1, PICK1, ETS2, CPAP, HSPA5, ICA1L, TRIM65, IKZF5, NCOA2, CHEK1, RAB27B, MITD1, PRKAR1A, HOXB1, TRIM3, NFE2L2, CEP250, PLXNB3, EPB41L5, CEP68, CAPG, PKD1, SRC, SKI,
SHC4, TFDP1, MYH9, RABEP1, CHMP2B, ARF1, EHD2, CNOT1, VCP, ABL1, SRSF7, CHMP1A, TNNI3, HIF1A, CDK2, YWHAZ, VRK2, BHLHE40, INSC, ICA1, ZMYND8, E2F4, ACSL3, NCK1, CASP2,
MYO1D, PLXND1, FOXA2, MYO7A, CACYBP, IGBP1, ZFYVE9, MBD2, PRKAR2A, GPSM2, ARL1, FOXH1, KPNB1, GTF2F1, ZNF521, KHDRBS3, LIN7B, NR0B2, SKP1, WNT5A, MDM2, ESRRA, DVL2, ITPR1, RNF41,
RAPGEF3, IFIH1, IKZF1, MRPL17

Further genes annotated to more specific terms (234):
A0A287B5T3 AATF ABI1 ABTB3 ACOX1 ACVR2A ADAM15 ADAM17 ADAM9 ADGRB1 ADRB1 AFAP1L2 AIP AKAP5 ALX4 APP ARHGAP29 ARHGAP31 ARHGAP5 ARHGEF16 ATF2 ATF4 ATRX ATXN1 ATXN1L
BAX BCL2L2 BLNK CADM1 CAPN7 CARD11 CARD14 CASP10 CBL CBLC CCDC88A CCDC88C CD2AP CD3E CDC25C CDC42 CFTR CHAF1A CIT CITED1 CLCN3 CLDN16 CLEC3B CNTNAP4 CRADD
CRIM1 CRK CTNNB1 CTNNBIP1 CTR9 CUL3 CXADR CYBA DAB2IP DAPK3 DENND1A DLC1 DLX5 DNAJA1 DNM2 DRD4 EHMT2 ENTREP3 EPHA4 EPN3 F11R FKBP8 FYN FZD1 FZD2
FZD3 FZD7 FZD8 GAPDH GATA1 GATA3 GNG5 GPR37 GRID2 HCLS1 HES1 HEYL HIF1AN HIP1R HMGA2 HOXA3 HOXC4 HSP90AA1 HSPA8 INPP5A INPPL1 JAK2 JDP2 KCNA1 KCNJ4
KDSR KEAP1 KIF14 KIF20B KIF21A LANCL1 LAT2 LAX1 LCK LDB1 LEF1 LIN7A LLGL2 LNX1 LNX2 LOC110258620 LONP1 LPAR2 LSM4 MAP1S MAP2K2 MAVS MCL1 ME3 MED1
MEOX1 MICAL1 MOSPD2 MUSK MYD88 MYPN NCF1 NCL NCOA3 NDFIP2 NFE2 NFKBIZ NIPBL NKD1 NKX3-1 NLK NOXA1 NRL NUP62 OLIG2 PAG1 PAWR PDZK1 PINK1 PLEKHA2
PLSCR1 POU2AF1 POU2AF2 POU2AF3 POU3F3 PPARGC1B PPIL1 PROX1 PRRG4 PSEN1 PTPN12 PTPN22 PTPN6 RACK1 RAD9A RAPGEF2 RB1 RBM39 RELA REPS1 RIPK1 RIPK2 ROBO1 RRM1 RUFY2
RXRA SCNN1A SCNN1B SCNN1G SDC2 SESN2 SGIP1 SGSM2 SH2B2 SH3BP5 SH3BP5L SHISA9 SKAP1 SLAMF1 SLC22A12 SLC22A4 SLC22A5 SMAD2 SON SPON1 SQSTM1 SRP72 SRRM2 SRSF5 SSTR2
STK11 STUB1 STYX SYK SYNGR3 SYP TAF9 TBC1D10A TCF7L2 TEAD2 TERF1 THAP7 TLN1 TMEM88 TP63 TRADD TRAF3IP3 TRAF4 TREX1 TRIM16 TRIM28 USHBP1 USP47 UVRAG VAPB
VASP WAS WASF2 WBP1 WT1 ZBTB21 ZNF592 ZNF653 ZXDC

GO term: protein domain specific binding
Binding to a specific domain of a protein.
Identifier: GO:0019904
Synonyms: protein domain-specific binding
Parent terms: is a protein binding
Child terms with annotated genes: SH3 domain binding (38); PDZ domain binding (50); LIM domain binding (3); LRR domain binding (10); TPR domain binding (3); POZ domain binding (4); NACHT domain binding (1); GBD domain binding (1); FFAT motif binding (2); MH2 domain binding (1); MH1 domain binding (1); Krueppel-associated box domain binding (1); death effector domain binding (1); GAF domain binding (1); kringle domain binding (1); SH2 domain binding (26); PH domain binding (7); HLH domain binding (1); zf-TRAF domain binding (1); AF-2 domain binding (2); AF-1 domain binding (1); DNA binding domain binding (2); LBD domain binding (5); WW domain binding (14); CARD domain binding (4); RS domain binding (3); BH domain binding (4); PTB domain binding (2); C3HC4-type RING finger domain binding (3); armadillo repeat domain binding (4); chromo shadow domain binding (4); death domain binding (6); C2H2 zinc finger domain binding (12); POU domain binding (4); TIR domain binding (1); ankyrin repeat binding (4); HMG box domain binding (8); WD40-repeat domain binding (2); MIT domain binding (1); L27 domain binding (2); DH domain binding (1); MADS box domain binding (1); disordered domain specific binding (17); EH domain binding (1); F-box domain binding (2)
